Organism: Mus musculus
Source: MSigDB 2026.2.Mm, GO biological process

Members (7):
Capn2, Psen1, Capn1, Rnf216, Adam10, Psen2, Septin3

Set: GOBP_PROTEIN_CATABOLIC_PROCESS_AT_SYNAPSE
protein catabolic process at synapse
Exact source: GO:0140246
